microRNA set: Ythdc2
Species: Mus musculus
Database: miEAA, miRTarBase mature

microRNAs (11):
- mmu-miR-669f-3p
- mmu-miR-467f
- mmu-miR-466a-3p
- mmu-miR-466e-3p
- mmu-miR-467g
- mmu-miR-297b-3p
- mmu-miR-3074-1-3p
- mmu-miR-301b-3p
- mmu-miR-466d-3p
- mmu-miR-466n-3p
- mmu-miR-669m-3p
